Organism: Caenorhabditis elegans
Source: Gene Ontology annotations
Aspect: biological process
Evidence codes: IBA biological aspect of ancestor; IDA direct assay; IEA electronic annotation

Genes annotated directly (2):
- gck-3 (Germinal center kinase 3): involved in, IBA
- wnk-1 (Serine/threonine-protein kinase WNK): involved in, IDA PMID:36318922; IEA

Further genes annotated to more specific terms (1):
- gpdh-2 (Glycerol-3-phosphate dehydrogenase;putative glycerol-3-phosphate dehydrogenase 2)

GO term: cellular hyperosmotic response
Any process that results in a change in state or activity of a cell (in terms of movement, secretion, enzyme production, gene expression, etc.) as a result of detection of, or exposure to, a hyperosmotic environment, i.e. an environment with a higher concentration of solutes than the organism or cell.
Identifier: GO:0071474
Synonyms: cellular HOG response; cellular hypertonic response; cellular response to hypertonicity
Parent terms: is a hyperosmotic response; is a cellular response to osmotic stress
Child terms with annotated genes: intracellular accumulation of glycerol (1)
